macrophage migration inhibitory factor signaling pathway
Rattus norvegicus, Gene Ontology annotations

The series of molecular signals initiated by macrophage migration inhibitory factor binding to its receptor on the surface of a target cell, and ending with the regulation of a downstream cellular process, e.g. transcription.

Identifier: GO:0035691
Synonyms: macrophage migration inhibitory factor signalling pathway; MIF signaling pathway
Parent terms: is a cytokine-mediated signaling pathway
Aspect: biological process
Evidence codes: ISO sequence orthology; ISS sequence or structural similarity

Genes annotated directly (1):
- Cd74 (CD74 molecule): involved in, ISS; ISO
